Set: CTCF_fibroblast of the aortic adventitia_hg19_1
Species: Homo sapiens
Database: Harmonizome dataset ENCODE Transcription Factor Binding Site Profiles
Set type: transcription factor binding site profile
Association: gene-transcription factor binding site profile associations by binding of transcription factor near transcription start site of gene in cell line
Measurement: transcription factor DNA-binding by ChIP-seq

Genes (2163):
A2ML1, A4GALT, AAA1, AAAS, AADAT, AAMDC, AAMP, AANAT, AARS2, AARSD1, AASDHPPT, AASS, AATF, ABCA1, ABCA15P, ABCA17P, ABCA2, ABCA3, ABCA8, ABCB10, ABCB6, ABCB7, ABCB8, ABCC10, ABCC3,
ABCC4, ABCC5, ABCD1, ABCD2, ABCD4, ABCE1, ABHD12, ABHD13, ABHD14A, ABHD14A-ACY1, ABHD14B, ABHD15, ABHD17C, ABHD18, ABHD3, ABHD4, ABHD5, ABHD6, ABHD8, ABI1, ABI3BP, ABLIM3, ABR, ABRACL, ABT1,
ABTB1, ABTB2, ABTB3, ACAA1, ACACA, ACAD11, ACAD8, ACADSB, ACADVL, ACAP2, ACAP3, ACAT1, ACAT2, ACBD3, ACBD4, ACBD5, ACBD6, ACBD7, ACCS, ACE, ACER2, ACER3, ACHE, ACIN1, ACKR3,
ACLY, ACOT11, ACOT13, ACOT2, ACOT4, ACOT7, ACOX1, ACP2, ACP3, ACRV1, ACSF2, ACSL1, ACSL3, ACSS2, ACTA2, ACTB, ACTC1, ACTL10, ACTL6A, ACTL8, ACTN1, ACTR1A, ACTR1B, ACTR2, ACTR6,
ACTR8, ACTRT3, ACVR1, ACVR1C, ACVR2A, ACY1, ACYP1, ACYP2, ADAM11, ADAM12, ADAM15, ADAM17, ADAM19, ADAM23, ADAM32, ADAM33, ADAM9, ADAMTS1, ADAMTS10, ADAMTS12, ADAMTS14, ADAMTS15, ADAMTS16, ADAMTS17, ADAMTS2,
ADAMTS3, ADAMTS4, ADAMTS5, ADAMTS6, ADAMTS7, ADAMTS8, ADAMTS9, ADAMTS9-AS2, ADAMTSL2, ADAMTSL3, ADAMTSL4, ADAMTSL5, ADAP1, ADAP2, ADCK1, ADCK5, ADCY1, ADCY3, ADCY4, ADCY5, ADCYAP1, ADD2, ADGRA2, ADGRA3, ADGRB2,
ADGRB3, ADGRG2, ADIPOR1, ADIRF, ADISSP, ADK, ADM, ADM5, ADNP, ADORA1, ADORA2B, ADPGK, ADPRH, ADPRM, ADPRS, ADRA1B, ADRA1D, ADRA2A, ADRA2B, ADRB2, ADRB3, ADRM1, ADSL, ADSS1, ADSS2,
AEBP1, AFF1, AFG3L2, AFMID, AFP, AFTPH, AGA, AGAP1, AGAP2, AGAP3, AGBL3, AGBL5, AGFG1, AGMAT, AGO1, AGO2, AGO4, AGPAT2, AGPS, AGRN, AGTPBP1, AGTRAP, AHCY, AHCYL1, AHDC1,
AHI1, AHNAK, AHSA1, AHSA2P, AHSG, AIF1L, AIG1, AIMP2, AIP, AIPL1, AIRIM, AJM1, AJUBA, AK3, AK5, AK9, AKAP1, AKAP12, AKAP5, AKAP8L, AKR1A1, AKR1B1, AKR1B15, AKR1C2, AKR7A2,
AKR7A2P1, AKT1, AKTIP, ALAD, ALCAM, ALDH16A1, ALDH1A2, ALDH1B1, ALDH1L2, ALDH2, ALDH3A2, ALDH3B1, ALDH4A1, ALDH5A1, ALDH6A1, ALDH7A1, ALDH9A1, ALDOA, ALG10, ALG10B, ALG11, ALG12, ALG13, ALG1L1P, ALG2,
ALG3, ALG5, ALG6, ALG9, ALK, ALKBH1, ALKBH2, ALKBH3, ALKBH5, ALKBH8, ALMS1, ALOX12P2, ALOXE3, ALPK3, ALPL, ALS2, ALS2CL, AMACR, AMDHD1, AMDHD2, AMER1, AMFR, AMIGO2, AMIGO3, AMMECR1L,
AMN1, AMPD3, AMZ1, AMZ2P1, ANAPC1, ANAPC10, ANAPC2, ANAPC4, ANAPC5, ANG, ANGEL1, ANGPT1, ANGPT2, ANGPTL2, ANGPTL4, ANGPTL5, ANKAR, ANKEF1, ANKFY1, ANKH, ANKIB1, ANKLE1, ANKLE2, ANKMY1, ANKRD10,
ANKRD11, ANKRD13B, ANKRD13D, ANKRD16, ANKRD17, ANKRD18A, ANKRD18B, ANKRD18DP, ANKRD19P, ANKRD2, ANKRD20A4P, ANKRD20A5P, ANKRD22, ANKRD28, ANKRD30BL, ANKRD31, ANKRD33B, ANKRD34A, ANKRD36, ANKRD36B, ANKRD39, ANKRD42, ANKRD44, ANKRD46, ANKRD49,
ANKRD50, ANKRD52, ANKRD53, ANKRD6, ANKRD63, ANKRD65, ANKRD9, ANKS6, ANLN, ANO1, ANO3, ANO6, ANO9, ANP32B, ANP32E, ANTXR1, ANTXR2, ANXA11, ANXA2P2, ANXA2R, ANXA4, ANXA5, ANXA6, ANXA7, AOC2,
AOPEP, AOX1, AP1AR, AP1G2, AP1S2, AP1S3, AP2A2, AP2S1, AP3B1, AP3M1, AP3M2, AP3S1, AP4B1, AP4E1, AP5M1, AP5S1, APAF1, APBA1, APBA3, APBB1, APBB1IP, APBB2, APH1B, API5, APLF,
APLP2, APMAP, APOA1, APOA5, APOB, APOBEC3B, APOBEC3F, APOE, APOL2, APOM, APOO, APP, APPL1, APPL2, APRT, AQP11, AQP3, AQP6, AQP7, AQR, AR, ARAF, ARAP1, ARC, ARF1,
ARF3, ARF4, ARF5, ARF6, ARFGAP1, ARFGAP2, ARFIP1, ARFRP1, ARG2, ARHGAP11B, ARHGAP12, ARHGAP19, ARHGAP19-SLIT1, ARHGAP20, ARHGAP21, ARHGAP22, ARHGAP23, ARHGAP24, ARHGAP26, ARHGAP27, ARHGAP29, ARHGAP4, ARHGAP40, ARHGAP42, ARHGAP5,
ARHGAP5-AS1, ARHGAP6, ARHGDIA, ARHGEF1, ARHGEF12, ARHGEF16, ARHGEF17, ARHGEF18, ARHGEF2, ARHGEF26, ARHGEF26-AS1, ARHGEF3, ARHGEF39, ARHGEF40, ARHGEF7, ARID1A, ARID1B, ARID2, ARID4B, ARID5A, ARID5B, ARIH1, ARIH2, ARIH2OS, ARK2N,
ARL14EP, ARL15, ARL2, ARL2-SNX15, ARL2BP, ARL3, ARL4A, ARL4C, ARL5B, ARL5C, ARL6, ARL6IP1, ARL6IP4, ARL6IP6, ARL8B, ARMC10, ARMC12, ARMC2, ARMC5, ARMC6, ARMCX5, ARMCX5-GPRASP2, ARMCX6, ARMH4, ARPC1A,
ARPC3, ARPC4, ARPC4-TTLL3, ARPC5, ARPC5L, ARPIN, ARPIN-AP3S2, ARPP19, ARRB1, ARRB2, ARRDC3, ARSA, ARSB, ARSI, ARSJ, ARSK, ART1, ART4, ARTN, ARV1, ARVCF, ASAH1, ASAP1, ASAP1-IT1, ASAP2,
ASAP3, ASB2, ASB6, ASB8, ASB9P1, ASCL2, ASF1A, ASF1B, ASGR1, ASIC1, ASNSD1, ASPHD1, ASPHD2, ASS1, ASTL, ATAD1, ATAD2, ATAD2B, ATAD3A, ATE1, ATF1, ATF2, ATF4, ATF5, ATF6,
ATF7IP, ATG101, ATG12, ATG13, ATG16L1, ATG16L2, ATG2A, ATG3, ATG4C, ATL1, ATL2, ATL3, ATM, ATMIN, ATN1, ATOH7, ATOH8, ATOX1, ATP10D, ATP11A, ATP11B, ATP11C, ATP1A1, ATP1B1, ATP1B3,
ATP2A1, ATP2A2, ATP2A3, ATP2B4, ATP5F1D, ATP5F1E, ATP5MC2, ATP5MC3, ATP5ME, ATP5MG, ATP5MJ, ATP5PF, ATP5PO, ATP6AP2, ATP6V0A1, ATP6V0B, ATP6V0CP3, ATP6V0D1, ATP6V0E1, ATP6V0E2, ATP6V1A, ATP6V1B2, ATP6V1C1, ATP6V1D, ATP6V1F,
ATP6V1G1, ATP6V1G2, ATP6V1H, ATP7A, ATP7B, ATP8A1, ATP8B2, ATP8B3, ATP9A, ATPAF2, ATRIP, ATRN, ATXN1, ATXN1L, ATXN2, ATXN2L, ATXN3, ATXN7L1, ATXN7L3, ATXN7L3B, AUP1, AURKAIP1, AVIL, AVL9, AVPI1,
AVPR1A, AVPR2, AXDND1, AXIN1, AXIN2, AZGP1P1, AZI2, AZIN1, AZIN2, B2M, B3GALNT1, B3GALNT2, B3GALT4, B3GALT6, B3GAT2, B3GLCT, B3GNT5, B3GNT8, B4GALNT1, B4GALNT4, B4GALT4, B4GALT6, B4GALT7, BABAM2, BACC1,
BACE1, BACE2, BACH2, BAG1, BAG2, BAG3, BAG5, BAHD1, BAIAP2L1, BAK1, BAMBI, BANF1, BANK1, BANP, BAP1, BARX2, BASP1, BATF2, BATF3, BAZ1A, BAZ1B, BAZ2A, BBIP1, BBOX1, BBS10,
BBS12, BBS2, BBS5, BBS9, BCAM, BCAP31, BCAR3, BCAS4, BCAT1, BCAT2, BCKDHB, BCL11A, BCL11B, BCL2, BCL2L1, BCL2L11, BCL2L12, BCL2L13, BCL6, BCL6B, BCL7C, BCLAF1, BCO2, BCR, BCRP2,
BCS1L, BDH2, BDKRB1, BDNF, BDNF-AS, BDP1, BECN1, BEND3, BEND6, BEST4, BEX1, BGN, BHLHE40, BHLHE41, BICD1, BICD2, BICDL1, BICDL3P, BIK, BIN1, BIRC2, BIRC3, BIRC7, BIVM, BKGD,
BLID, BLM, BLOC1S2, BLOC1S3, BLOC1S4, BLVRB, BMAL1, BMF, BMP1, BMP2, BMP2K, BMP4, BMP6, BMPER, BMPR1A, BMPR1B, BMPR2, BNC2, BNIP1, BNIP2, BNIP3, BNIP3L, BOC, BOD1, BOD1L1,
BOLA3, BOLA3-DT, BOLL, BORCS6, BPGM, BPI, BPIFA2, BPTF, BRAF, BRAT1, BRCA1, BRD1, BRD4, BRD7, BRD8, BRF2, BRI3, BRI3BP, BRIX1, BRME1, BRMS1, BRMS1L, BRPF1, BRPF3, BRSK2,
BRWD1, BRWD1-AS1, BRWD3, BTBD1, BTBD10, BTBD17, BTBD18, BTBD19, BTBD6, BTBD7, BTBD8, BTC, BTD, BTF3, BTG1, BTG3, BTN2A1, BTN2A2, BTN2A3P, BTRC, BUB3, BUD31, BYSL, BZW1, C10orf88,
C11orf24, C11orf58, C11orf71, C11orf86, C12orf42, C12orf56, C12orf57, C14orf119, C14orf132, C15orf40, C16orf86, C16orf95, C17orf100, C17orf58, C17orf75, C18orf54, C19orf12, C19orf25, C19orf44, C19orf73, C1GALT1, C1orf115, C1orf122, C1orf141, C1orf174,
C1orf21, C1orf220, C1orf35, C1orf50, C1orf52, C1orf54, C1orf56, C1QBP, C1QC, C1QL1, C1QL3, C1QL4, C1QTNF1, C1R, C1RL, C1RL-AS1, C1S, C20orf202, C20orf203, C20orf96, C21orf58, C2CD3, C2CD4A, C2CD5, C2orf42,
C3orf18, C3orf36, C3orf49, C3orf52, C3orf80, C4orf46, C5orf15, C5orf22, C5orf34, C5orf63, C6orf120, C6orf89, C7orf25, C7orf57, C8G, C8orf58, C8orf76, C8orf82, C9orf163, C9orf40, C9orf50, C9orf72, CA11, CA12, CA13,
CA14, CA2, CA9, CAAP1, CAB39, CAB39L, CABCOCO1, CABLES2, CABP1, CACHD1, CACNA1C, CACNA1H, CACNA1S, CACNA2D1, CACNB3, CACNG7, CACYBP, CAD, CADM1, CADPS2, CAGE1, CALB2, CALCB, CALCRL, CALM2,
CALR, CALR3, CAMK1D, CAMK2D, CAMK4, CAMKK1, CAMKK2, CAMKMT, CAMLG, CAMTA1, CAMTA2, CAND1, CAP1, CAPG, CAPN1, CAPN10, CAPN15, CAPN5, CAPN7, CAPNS1, CAPRIN2, CAPSL, CAPZA2, CAPZB, CARD6,
CARD8, CARD9, CARINH, CARM1, CARNMT1, CARS1, CARS2, CASC2, CASD1, CASK, CASKIN1, CASKIN2, CASP10, CASP2, CASP3, CASP6, CASP7, CASP8, CASP9, CAST, CATIP, CATSPER4, CATSPERD, CATSPERG, CATSPERT,
CAV1, CBFB, CBL, CBLL1, CBLN2, CBLN3, CBR1, CBR3, CBR4, CBS, CBX2, CBX3P2, CBX4, CBX5, CBX6, CBY3, CC2D1A, CC2D1B, CC2D2B, CCBE1, CCDC102A, CCDC107, CCDC110, CCDC117, CCDC124,
CCDC127, CCDC134, CCDC142, CCDC144BP, CCDC144CP, CCDC144NL, CCDC148, CCDC149, CCDC150, CCDC159, CCDC163, CCDC171, CCDC175, CCDC178, CCDC18, CCDC180, CCDC184, CCDC22, CCDC24, CCDC34, CCDC38, CCDC39, CCDC42, CCDC43, CCDC47,
CCDC50, CCDC57, CCDC59, CCDC6, CCDC63, CCDC66, CCDC69, CCDC7, CCDC71L, CCDC73, CCDC80, CCDC82, CCDC83, CCDC85A, CCDC85B, CCDC85C, CCDC86, CCDC87, CCDC88A, CCDC88C, CCDC90B, CCDC92, CCDC97, CCDC9B, CCER1,
CCL1, CCL27, CCL8, CCN1, CCN2, CCNA2, CCNB1IP1, CCNB2, CCND1, CCNDBP1, CCNE2, CCNF, CCNG1, CCNI2, CCNJ, CCNK, CCNL1, CCNL2, CCNO, CCNP, CCNT1, CCNT2, CCNYL1, CCP110, CCPG1,
CCR1, CCR10, CCS, CCT2, CCT3, CCT6A2P, CCT7, CCZ1, CCZ1B, CD14, CD151, CD160, CD164, CD200, CD209, CD22, CD274, CD276, CD2AP, CD2BP2, CD300LG, CD38, CD55, CD58, CD59,
CD6, CD63, CD80, CD82, CD83, CD8A, CD9, CDA, CDADC1, CDAN1, CDC123, CDC14A, CDC14B, CDC16, CDC20, CDC20B, CDC25B, CDC26, CDC27, CDC34, CDC37, CDC37L1, CDC40, CDC42BPA, CDC42BPB,
CDC42BPG, CDC42EP1, CDC42EP2, CDC42EP4, CDC42SE1, CDC42SE2, CDC7, CDC73, CDCA4, CDCA7L, CDCA8, CDCP1, CDH11, CDH13, CDH2, CDH22, CDH23, CDH24, CDH4, CDH6, CDHR2, CDIN1, CDIPT, CDK10, CDK13,
CDK14, CDK17, CDK20, CDK2AP1, CDK3, CDK5RAP1, CDK5RAP3, CDK8, CDK9, CDKL4, CDKN1C, CDKN2A, CDKN2A-AS1, CDKN2AIP, CDKN2B, CDKN2B-AS1, CDKN2C, CDKN3, CDNF, CDO1, CDON, CDR2L, CDRT15P3, CDS1, CDS2,
CDT1, CDV3, CDYL2, CEACAM1, CEACAM3, CEACAM5, CEACAM6, CEACAM8, CEBPA, CEBPB, CEBPD, CEBPE, CEBPG, CEBPZ, CELF1, CELF5, CELSR1, CELSR3, CEMIP, CENATAC, CENPA, CENPB, CENPF, CENPH, CENPL,
CENPM, CENPN, CENPO, CENPS, CENPS-CORT, CENPV, CEP104, CEP120, CEP126, CEP135, CEP15, CEP162, CEP164, CEP19, CEP192, CEP350, CEP44, CEP57, CEP57L1, CEP70, CEP85, CEP95, CERCAM, CERK, CERS1,
CERS5, CES3, CES4A, CETN4P, CFAP119, CFAP126, CFAP157, CFAP161, CFAP184, CFAP20, CFAP206, CFAP276, CFAP299, CFAP300, CFAP410, CFAP418, CFAP52, CFAP58, CFAP61, CFAP68, CFAP69, CFAP73, CFAP77, CFAP90, CFAP95,
CFAP97D1, CFD, CFL1, CFL1P1, CFLAR, CFLAR-AS1, CGB1, CGB2, CGB7, CGN, CGRRF1, CH25H, CHAC2, CHAF1A, CHAMP1, CHCHD10, CHCHD4, CHCHD5, CHCHD6, CHCT1, CHD1L, CHD2, CHD3, CHD5, CHD7,
CHD9, CHDH, CHEK1, CHEK2, CHERP, CHGB, CHKB, CHKB-CPT1B, CHLSN, CHMP1B, CHMP2A, CHMP3, CHMP4A, CHMP5, CHMP6, CHP1, CHPT1, CHRM1, CHRNA3, CHRNA5, CHRNA7, CHRNB1, CHRNB2, CHRND, CHRNE,
CHST11, CHST12, CHST13, CHST15, CHST2, CHST7, CHSY1, CHSY3, CHTF18, CHUK, CIAO1, CIART, CIB1, CIB2, CIC, CIDEA, CIDEB, CILP, CIMAP2, CIMIP2C, CIMIP5, CIRBP, CIRBP-AS1, CIROZ, CISD3,
CISH, CITED2, CITED4, CIZ1, CKAP4, CKAP5, CKB, CKLF, CKLF-CMTM1, CKS1B, CLASP2, CLASRP, CLBA1, CLCF1, CLCN2, CLCN3, CLDN1, CLDN11, CLDN2, CLDN23, CLDN6, CLEC11A, CLEC12B, CLEC14A, CLEC16A,
CLGN, CLIC3, CLIC4, CLIC6, CLIP1, CLIP3, CLMB, CLMP, CLN3, CLN5, CLNS1A, CLOCK, CLPB, CLPP, CLPSL2, CLPX, CLSPN, CLSTN1, CLTA, CLTB, CLTC, CLTCL1, CLU, CLUL1, CLXN,
CLYBL, CMAHP, CMC1, CMC2, CMIP, CMKLR1, CMPK1, CMPK2, CMSS1, CMTM2, CMTM3, CMTM4, CMTM7, CMTM8, CMTR2, CNDP2, CNEP1R1, CNGA3, CNIH1, CNIH3, CNIH4, CNKSR3, CNN3, CNNM2, CNNM3,
CNNM4, CNOT10, CNOT11, CNOT3, CNOT4, CNOT6L, CNOT8, CNPPD1, CNPY1, CNPY2, CNPY3, CNPY4, CNRIP1, CNTD1, CNTFR, CNTNAP1, CNTNAP3B, CNTNAP4, CNTNAP5, CNTROB, COA1, COA3, COA5, COA8, COBLL1,
COCH, COG1, COG2, COG3, COG5, COG6, COG8, COIL, COL12A1, COL13A1, COL14A1, COL16A1, COL18A1, COL19A1, COL1A1, COL1A2, COL20A1, COL21A1, COL22A1, COL23A1, COL26A1, COL27A1, COL4A1, COL4A2, COL5A1,
COL5A2, COL6A1, COL6A2, COL6A4P1, COL8A1, COL8A2, COL9A2, COLCA1, COLEC11, COLEC12, COLGALT2, COMMD2, COMMD6, COMMD8, COMTD1, COPA, COPG2, COPRS, COPS4, COPS5, COPS7B, COPS8, COPZ1, COPZ2, COQ10A,
COQ10B, COQ2, COQ5, COQ6, COQ8B, CORIN, CORO1C, CORO2A, CORO2B, CORO7, CORO7-PAM16, COTL1, COX11, COX14, COX15, COX18, COX20, COX4I1, COX6A1, COX6C, COX7A2L, COX7B, COX8A, COXFA4L3, CPA1,
CPAP, CPE, CPEB1, CPEB2, CPEB3, CPEB4, CPED1, CPLANE1, CPN2, CPNE2, CPNE3, CPNE4, CPNE5, CPNE7, CPNE8, CPS1-IT1, CPSF1, CPSF2, CPSF3, CPSF7, CPT1B, CPT1C, CPT2, CPXM2, CPZ,
CRABP2, CRACR2A, CRADD, CRAT, CRB2, CRBN, CRCP, CREB1, CREB3L1, CREB3L2, CREB3L4, CREB5, CREBBP, CREBRF, CREBZF, CREG2, CRELD1, CRELD2, CREM, CRH, CRIM1, CRIP1, CRIP3, CRIPT, CRK,
CRKL, CRLF1, CRLF3, CRLS1, CRNDE, CROT, CRTC1, CRY1, CRY2, CRYBA2, CRYBB2P1, CRYBG1, CRYM, CRYZ, CS, CSDE1, CSE1L, CSF2, CSF3, CSGALNACT2, CSHL1, CSK, CSMD3, CSNK1A1, CSNK1G1,
CSNK1G2, CSNK2A1, CSNK2A2, CSPP1, CSRNP1, CSRNP2, CSRP1, CSRP2, CST9, CSTF2, CSTF3, CT45A1, CT62, CTBP2, CTBS, CTCF, CTDSP2, CTDSPL, CTDSPL2, CTH, CTHRC1, CTIF, CTNNA1, CTNNA3, CTNNB1,
CTNND1, CTNS, CTPS1, CTPS2, CTR9, CTRL, CTSA, CTSC, CTSL, CTSO, CTTNBP2, CTTNBP2NL, CTU1, CTXN1, CUL4A, CUL5, CUL7, CUTA, CUTC, CUX1, CWC27, CWF19L2, CWH43, CX3CL1, CXADR,
CXCL11, CXCL12, CXCL2, CXCL3, CXCL5, CXCR4, CXorf58, CXorf66, CXXC1, CXXC5, CYB561, CYB561D1, CYB561D2, CYB5A, CYB5D1, CYB5R1, CYB5R4, CYBRD1, CYC1, CYLD, CYP11A1, CYP1B1, CYP20A1, CYP26B1, CYP26C1,
CYP27B1, CYP2A6, CYP2U1, CYP3A7, CYP46A1, CYP4V2, CYP51A1, CYREN, CYS1, CYSTM1, CYTH3, CYTH4, CYTL1, D2HGDH, DAAM1, DAAM2, DAB1, DAB2, DAB2IP, DACT1, DACT3, DAD1, DAGLA, DAGLB, DALRD3,
DAPK1, DAPK2, DAPK3, DARS2, DAZAP1, DAZAP2, DBIL5P, DBN1, DBNDD1, DBP, DCAF10, DCAF12, DCAF13, DCAF15, DCAF17, DCAF5, DCAF6, DCAF8, DCBLD1, DCC, DCLK2, DCLK3, DCLRE1A, DCLRE1B, DCLRE1C,
DCP1A, DCP1B, DCTD, DCTN1, DCTN2, DCTN4, DCTN6, DCTPP1, DCUN1D4, DCUN1D5, DCXR, DDAH1, DDAH2, DDB1, DDHD1, DDI2, DDIT4, DDOST, DDR2, DDX10, DDX11, DDX12P, DDX18, DDX19B, DDX20,
DDX21, DDX23, DDX39A, DDX3X, DDX41, DDX42, DDX46, DDX47, DDX5, DDX50, DDX52, DDX55, DDX6, DDX60, DEAF1, DECR1, DECR2, DEF6, DEF8, DEFB121, DEFB132, DEK, DENND1C, DENND2C, DENND3,
DENND4A, DENND4B, DENND5A, DENND5B, DENND6B, DENR, DEPDC1B, DEPDC4, DEPP1, DEPTOR, DESI2, DET1, DEXI, DFFB, DGAT1, DGAT2, DGCR5, DGKA, DGKD, DGKE, DGKH, DHFR, DHODH, DHPS, DHRS12,
DHRS13, DHRS3, DHRS4, DHRS4-AS1, DHRS4L1, DHRS7, DHTKD1, DHX29, DHX33, DHX34, DHX35, DHX8, DHX9, DIAPH1, DIAPH2, DIO3, DIP2B, DIPK2A, DIRAS1, DIRAS2, DIRAS3, DIRC3, DIS3, DISC1, DISP1,
DISP2, DKC1, DKK1, DKK2, DKKL1, DLC1, DLEC1, DLEU1, DLEU2, DLG4, DLG5, DLK2, DLL3, DLL4, DLST, DLX1, DLX2, DLX3, DMAC2, DMAC2L, DMAP1, DMC1, DMKN, DMRTA1, DMTF1,
DMTN, DMXL2, DNAAF1, DNAAF2, DNAAF3, DNAAF9, DNAH10, DNAH11, DNAH7, DNAI1, DNAJA2, DNAJB14, DNAJB2, DNAJB8-AS1, DNAJC1, DNAJC11, DNAJC14, DNAJC16, DNAJC17, DNAJC22, DNAJC6, DNASE1, DNER, DNLZ, DNM1,
DNM1L, DNM2, DNM3, DNMBP, DNMT3A, DNMT3B, DNPEP, DNPH1, DOC2GP, DOCK11, DOCK3, DOCK4, DOCK5, DOCK6, DOCK8, DOCK8-AS1, DOCK9, DOK2, DOK5, DOP1A, DPAGT1, DPEP3, DPF3, DPH1, DPH2,
DPH3, DPH6, DPH7, DPP3, DPP4, DPP8, DPP9, DPY19L1, DPY19L2P3, DPYSL3, DPYSL5, DRAM1, DRC12, DRC2, DRC8, DRD1, DRD3, DRG1, DRG2, DROSHA, DSE, DSEL, DSN1, DSP, DSTN,
DSTYK, DTD1, DTL, DTWD1, DTWD2, DTX4, DUS4L, DUSP1, DUSP10, DUSP11, DUSP12, DUSP13B, DUSP14, DUSP16, DUSP18, DUSP19, DUSP22, DUSP23, DUSP28, DUSP3, DUSP4, DUSP5, DUSP7, DUSP9, DUT,
DVL1, DYNC1I2, DYNC1LI2, DYNC2H1, DYNLL1, DYRK1A, DYRK2, DYRK3, DZIP1L, DZIP3, E2F1, E2F2, E2F3, E2F5, E4F1, EAF1, EAF2, EAPP, EARS2, EBF2, EBF3, EBP, ECD, ECE2, ECHDC1,
ECHDC2, ECHDC3, ECI1, ECI2, ECSIT, EDAR, EDEM2, EDIL3, EDN1, EDN2, EEA1, EEF1A2, EEF1D, EEF1E1, EEF1E1-BLOC1S5, EEF2, EEF2K, EEFSEC, EFCAB10, EFCAB11, EFCAB13, EFEMP2, EFHD1, EFNA4, EFNB1,
EFNB2, EFR3B, EGFEM1P, EGFLAM, EGFR, EGLN2, EGR1, EGR2, EGR3, EHBP1L1, EHD1, EHD2, EHD3, EHD4, EHHADH, EI24, EID2, EID2B, EIF1, EIF1AD, EIF1B, EIF2AK3, EIF2B2, EIF2B4, EIF2B5,
EIF2D, EIF2S1, EIF2S2, EIF2S3, EIF3E, EIF3F, EIF3G, EIF3J, EIF4A1, EIF4A2, EIF4E, EIF4E2, EIF4EBP1, EIF4EBP3, EIF4ENIF1, EIF4G3, EIF4H, EIF5, EIF5A, EIF5B, ELAC2, ELAVL3, ELF3, ELF4, ELF5,
ELFN1, ELFN2, ELK4, ELL, ELL2, ELL3, ELMO1, ELMO2, ELMO3, ELMOD1, ELMOD2, ELN, ELOF1, ELOVL1, ELOVL2, ELOVL4, ELOVL7, ELP3, ELP6, EMB, EMC1, EMC6, EMC8, EMC9, EME2,
EMID1, EMILIN1, EMILIN2, EMILIN3, EML1, EML3, EML5, EML6, EMP2, EMSY, EN1, ENC1, ENDOD1, ENDOG, ENDOV, ENG, ENKD1, ENO1, ENO1-AS1, ENOPH1, ENOSF1, ENOX1, ENOX2, ENPP1, ENPP4,
ENTPD4, ENTPD6, ENTPD7, EOGT, EOLA2, EOMES, EP300, EP400, EPAS1, EPB41L2, EPB41L4A, EPB41L4A-AS1, EPB41L4B, EPB41L5, EPC1, EPC2, EPCIP-AS1, EPDR1, EPGN, EPHA1, EPHA2, EPHA4, EPHA5, EPHA6, EPHB1,
EPHB2, EPHB3, EPHB4, ESS2, FAAP20, FAM194C, FAM241A, FAM241B, FIMP1, FMC1, FYB2, GOLM2, GON7, GPAT4, GRK2, GSDME, HDHD5, HIKESHI, HROB, IFT38, IL40, INAVA, INTS15, KCNJ5-AS1, KNL1,
KYAT1, LINC01621, LINC02210, LINC02716, LINC02870, LINC02872, LINC02875, LINC02902, LINC02908, LINC02913, LINC03040, MACIR, MAIP1, MAPDA, METTL26, MICOS13, MIDEAS, MIR1915HG, MIR646HG, MISO1, MIX23, MOSMO, MRNIP, MTNAP1, MTRES1,
MUCL3, MYG1, NAXD, NCBP3, NKAPD1, NOCT, ODAD1, ODAD3, ODR4, PCOTH, PGCKA1, PIERCE1, PJVK, PKD1L1-AS1, POLR1G, POPDC1, POPDC1-AS1, POU2AF3, PRMT2IP, PRXL2C, RAB5IF, RBIS, REX1BD, RIGI, RRM2,
RTL10, RUSF1, S1PR3, SAMTOR, SAXO5, SGF29, SLIRP-OT1, SMIM29, SNHG28, SPACDR, SPMIP4, SPOUT1, SPRING1, STMP1, STUM, TEDC1, TEX55, TLE5, TMEM121B, TMEM250, TMEM267, TRAPPC14, TRIR, TRMO, TSPOAP1,
UQCC4, UQCC6, UTP25, VMA22, VPS35L, VSIR, WHRN, XTBD1, YJU2, YWHAH-AS1, ZFTA, ZFTRAF1, ZNF22-AS1
